Organism: Homo sapiens
Source: Gene Ontology annotations
Aspect: molecular function
Evidence codes: IDA direct assay; NAS non-traceable author statement

Genes annotated directly (2):
- GGT5 (gamma-glutamyltransferase 5): enables, IDA (has input gamma-glutamyl group; has input glutathione) PMID:21447318
- GGT1 (gamma-glutamyltransferase 1): enables, IDA (has input gamma-glutamyl group; has input glutathione) PMID:21447318

Complexes and other annotated entities (3):
- 60S cytosolic large ribosomal subunit, striated muscle variant: enables, NAS PMID:25901680
- 39S mitochondrial large ribosomal subunit: enables, NAS PMID:27023846
- 60S cytosolic large ribosomal subunit: enables, NAS PMID:25901680

GO term: peptidyltransferase activity
Catalysis of the reaction: peptidyl-tRNA(1) + aminoacyl-tRNA(2) = tRNA(1) + peptidylaminoacyl-tRNA(2). This reaction is catalyzed by a ribozyme.
Identifier: GO:0000048
Parent terms: is a aminoacyltransferase activity; is a catalytic activity, acting on a protein; is a catalytic activity, acting on a tRNA
